cardiac septum development
Sus scrofa, Gene Ontology annotations

The progression of a cardiac septum over time, from its initial formation to the mature structure.

Identifier: GO:0003279
Synonyms: heart septum development
Parent terms: is a animal gross anatomical part developmental process; part of cardiac chamber development
Child terms with annotated genes: ventricular septum development (26); atrial septum development (12); cardiac septum cell differentiation (2); cardiac septum morphogenesis (32)
Aspect: biological process
Evidence codes: IEA electronic annotation

Genes annotated directly (3):
- SMAD4 (SMAD family member 4): involved in, IEA
- GATA4 (GATA binding protein 4): involved in, IEA
- TBX20 (T-box transcription factor 20): involved in, IEA

Further genes annotated to more specific terms (38):
- HES1 (hes family bHLH transcription factor 1)
- JAG1 (jagged canonical Notch ligand 1)
- GJA5 (gap junction protein alpha 5)
- BMP7 (bone morphogenetic protein 7)
- GATA3 (GATA binding protein 3)
- ADAMTS19 (ADAM metallopeptidase with thrombospondin type 1 motif 19)
- NRP2 (neuropilin 2)
- ROBO2 (roundabout guidance receptor 2)
- NKX2-5 (NK2 homeobox 5)
- ANK2 (ankyrin 2)
- SLIT3 (slit guidance ligand 3)
- HAND1 (heart and neural crest derivatives expressed 1)
- NPHP3 (nephrocystin 3)
- SLIT2 (slit guidance ligand 2)
- WNT11 (Wnt family member 11)
- LRP2 (LDL receptor related protein 2)
- ID2 (inhibitor of DNA binding 2)
- HEY2 (hes related family bHLH transcription factor with YRPW motif 2)
- STRA6 (signaling receptor and transporter of retinol STRA6)
- ZFPM2 (zinc finger protein, FOG family member 2)
- PROX1 (prospero homeobox 1)
- SEMA3C (semaphorin 3C)
- TGFBR1 (transforming growth factor beta receptor 1)
- ENG (endoglin)
- ISL1 (ISL LIM homeobox 1)
- MAML1 (mastermind like transcriptional coactivator 1)
- GATA6 (GATA binding protein 6)
- NOTCH1 (notch receptor 1)
- TBX5 (T-box transcription factor 5)
- APLNR (apelin receptor)
- NRP1 (neuropilin 1)
- SMAD7 (SMAD family member 7)
- SMAD6 (SMAD family member 6)
- SOX11 (SRY-box transcription factor 11)
- ZFPM1 (zinc finger protein, FOG family member 1)
- WNT5A (Wnt family member 5A)
- SOX4 (SRY-box transcription factor 4)
- HEYL (hes related family bHLH transcription factor with YRPW motif like)
